Organism: Homo sapiens
Source: ChEA3 tissue library, other lower GI
Content: genes co-expressed with the factor in samples of this tissue

Co-expressed genes (300):
ZNF493, GPR137C, TRIM13, CTDSPL2, ZNF675, EFCAB6, KRABD5, CEP290, ZNF37A, GGNBP1, ATXN3, TEX35, CTD-2245F17.3, ZNF737, ASB4, SENP7, ZNF595, PUS7L, RP11-255H23.2, ZNF480, KCNV1, SCAF11, ZDHHC15, ODF2L, CCDC148,
ZNF85, CAPS2, ZNF280D, DELEC1, ZNF37BP, ZNF43, ZNF529, ZNF721, CCDC91, ALG10B, ZNF782, ZNF708, GCSAML, ZNF519, LECT2, FAM151B, TPH2, ZNF559, CEP43, ZNF254, TPRXL, KATNBL1, N4BP2L2, SHPRH, TEX9,
ZNF670-ZNF695, EFCAB13, HTRA4, ZNF678, FBXO22, ZNF141, NXNL2, ALG11, EPC1, PFN1P2, RP11-47I22.4, IQCF3, FZD3, HOOK3, RUFY3, ZNF546, ZPBP2, CFL1P1, WRN, NPAP1, RGR, ZNF441, STK3, TECRL, ZNF772,
ZNF626, ZNF680, ZNF667, MTAP, AL596220.1, TYW5, AC000367.1, ANKRD26, UGGT2, DYNAP, CTD-2554C21.2, ZNF100, RP11-749H20.3, SPATA6L, MRPL42, PPHLN1, ZFYVE16, VNN3P, CCDC169, WHAMMP2, EIF4E, PHIP, ICE2, TAFA2, LINC02898,
KLF8, TRAPPC3L, KRR1, POTEC, CYP46A1, ZNF790, RP11-453N18.1, CEP85L, NAA15, BDP1, ZNF812P, CLHC1, ZNF891, ZNF44, CFAP69, RP11-313J2.1, ZNF292, MDM4, U2SURP, TPTE2P2, ZNF93, ZNF430, OR11A1, SMC5, ZNF717,
WFDC11, RP1-224A6.8, KANSL1L, FAM185BP, MTERF1, DPH6, ATRX, DPY19L1P1, ZNF736, AMN1, ZNF559-ZNF177, B3GAT1, SPEF2, RPS4XP5, TRIM33, FANCM, ZNF252P, TMC2, AC007000.10, CLN5, ZNF714, ZNF510, ANGEL2, RP11-437B10.1, DNAJB14,
IGFL4, RAD51B, KCNG3, ZNF333, SPATA31G1, PIAS2, RUFY2, ZNF233, ZNF253, SERPINA10, AGO3, HEMK2, CBR4, CCT6A3P, MTBP, ZNF780A, PDE6C, BNIP3P26, CARF, SREK1, ZFP30, MTF2, AC073052.1, PHF6, PCDHA10,
PTPN4, ZNF780B, G2E3, SPATA17, AP002962.1, SPATA7, MMS22L, ZFP14, ZBTB37, PIBF1, ZNF107, RP11-484L7.2, ACSM6, SCAI, TRDMT1, KRR1P1, CPN2, SPICE1, EFCAB7, ZNF431, GPALPP1, CHML, ZNF727, ZNF471, NRG4,
SLFN12, BNIP3P40, TBC1D32, SMC6, E2F5, CDH12P2, ZNF709, AACSP1, NKTR, GEN1, SP4, TAS2R64P, ZNF84, PMS1, NSD3, EYS, ZNF451, EFHC1, LINS1, DNAH14, RRN3P1, CH17-64J14.4, DHX36, REPS2, ZNF264,
GABPB1, HACE1, DCAF10, RFX3, USP45, S100PBP, PTPN20, RP11-526A4.1, INO80D, SAMD3, ATP5F1AP10, RP11-460N11.2, MRE11, CUL5, LHFPL5, BRWD1, DTWD1, TAS2R31, RGS22, PTBP2, AFG1L, USP37, AC026348.1, RNF138, CEP83,
INSL4, ZNF81, RP11-274B21.1, ZBTB20, NAPG, MYLK3, SLFN12L, ZBED8, LLPH, RP11-271K11.5, PCM1, AP000866.1, TRPS1, EEF1AKMT2, DGKH, INTU, TAS2R20, BNIP3P10, CCDC83, KIAA0586, BMPR1B, ATAD5, ZNF195, RP11-995C19.2, MCM9,
NPAT, COA1, RP11-568G11.4, ZMYM1, MAP3K1, RFTN2, PGBD2, CCDC66, PRDM5, RNF180, NAA35, RP11-64D22.1, PPM1L, B4GALNT2, RP3-415N12.1, POLE2, NDUFAF6, TAS2R19, KCNIP4, ATAD2B, OSGEPL1, ZNF470, DNTTIP2, ZNF268, AEBP2

Transcription factor: ZNF429 (zinc finger protein 429)
